Organism: Homo sapiens
Source: Harmonizome dataset HMDB Metabolites of Enzymes
Set type: metabolite
Association: protein-metabolite associations by manual literature curation
Measurement: association by literature curation

Genes (34):
- APOA1 (apolipoprotein A1)
- APOA4 (apolipoprotein A4)
- APOA5 (apolipoprotein A5)
- APOB (apolipoprotein B)
- APOC3 (apolipoprotein C3)
- APOE (apolipoprotein E)
- CD36 (CD36 molecule (CD36 blood group))
- CEL (carboxyl ester lipase)
- CES1 (carboxylesterase 1)
- CETP (cholesteryl ester transfer protein)
- CPT1A (carnitine palmitoyltransferase 1A)
- CPT1B (carnitine palmitoyltransferase 1B)
- CPT2 (carnitine palmitoyltransferase 2)
- DGAT1 (diacylglycerol O-acyltransferase 1)
- DGAT2 (diacylglycerol O-acyltransferase 2)
- LIPA (lipase A, lysosomal acid type)
- LIPC (lipase C, hepatic type)
- LIPE (lipase E, hormone sensitive type)
- LIPF (lipase F, gastric type)
- LIPG (lipase G, endothelial type)
- LPL (lipoprotein lipase)
- MGLL (monoglyceride lipase)
- MOGAT1 (monoacylglycerol O-acyltransferase 1)
- MOGAT2 (monoacylglycerol O-acyltransferase 2)
- MOGAT3 (monoacylglycerol O-acyltransferase 3)
- MTTP (microsomal triglyceride transfer protein)
- P4HB (prolyl 4-hydroxylase subunit beta)
- PLB1 (phospholipase B1)
- PNLIP (pancreatic lipase)
- PNLIPRP1 (pancreatic lipase related protein 1)
- PNLIPRP2 (pancreatic lipase related protein 2 (gene/pseudogene))
- PNPLA3 (patatin like domain 3, 1-acylglycerol-3-phosphate O-acyltransferase)
- PNPLA4 (patatin like domain 4, phospholipase and triacylglycerol lipase)
- SLC27A1 (solute carrier family 27 member 1)

Gene list: TG(14:0/20:2n6/14:1(9Z))
Link: http://www.hmdb.ca/metabolites/HMDB42578
